Compound: 4-(2-Oxo-2-phenyl-acetyl)-benzoic acid
Species: Homo sapiens
Database: DSigDB
Evidence: ChEMBL activity

Targets (1):
- EHMT2 (euchromatic histone lysine methyltransferase 2): Potency 79432.8 nM
